Organism: Rattus norvegicus
Source: Rat Genome Database disease ontology annotations
Further genes annotated only to more specific terms: 934
Evidence codes: ISO sequence orthology

Genes annotated directly (5):
- Nipbl (NIPBL, cohesin loading factor): ISO from CTD PMID:19763162
- Prkra (protein activator of interferon induced protein kinase EIF2AK2): ISO from CTD PMID:25554729
- Sirt3 (sirtuin 3): ISO from CTD PMID:39945816
- Srrm4 (serine/arginine repetitive matrix 4): ISO from CTD PMID:17613114
- Ttpa (alpha tocopherol transfer protein): ISO from CTD PMID:10896705

Disease: Hearing Disorders
Conditions that impair the transmission of auditory impulses and information from the level of the ear to the temporal cortices, including the sensorineural pathways.
Identifier: DOID:9002500
Synonyms: Distorted Hearing; Dysacusis; Hearing Disorder; HEARING PROBLEM; Paracousis; Paracusis
Parent terms: is a sensory system disease; is a auditory system disease
Child terms with annotated genes: Tinnitus (198); Hyperacusis (120); Hearing Loss (813)
